# ADP biosynthetic process (GO:0006172)

Organism: Mus musculus
Source: miEAA, GO Annotations indirect mature

microRNAs (2):
- mmu-miR-30a-5p
- mmu-miR-223-3p
